# nerve fiber tract

Organism: Mus musculus
Source: Alliance of Genome Resources curated wild-type expression
Aspect: anatomical structure

Genes expressed here (14):
- Nefm (neurofilament, medium polypeptide): (TS25, immunohistochemistry) PMID:19063725; (TS27, immunohistochemistry) PMID:19063725
- Robo3 (roundabout guidance receptor 3): (TS26, RNA in situ) PMID:30697732; (TS24, RNA in situ) PMID:30697732
- Lpar1 (lysophosphatidic acid receptor 1): (TS28, RNA in situ) PMID:9717712
- Bcl11b (B cell leukemia/lymphoma 11B): (TS22, immunohistochemistry) PMID:36963389
- Fezf2 (Fez family zinc finger 2): (TS27, knock-in reporter) PMID:23144223; (TS27, knock-in reporter) PMID:23818142; 1 more
- L1cam (L1 cell adhesion molecule): (TS26, immunohistochemistry) PMID:28334242; (TS24, immunohistochemistry) PMID:28334242; 1 more
- Prkcg (protein kinase C, gamma): (TS27, immunohistochemistry) PMID:22305526
- Sema4f (sema domain, immunoglobulin domain (Ig), TM domain, and short cytoplasmic domain): (TS22, immunohistochemistry) PMID:21945643
- Rad51 (RAD51 recombinase): (TS27, immunohistochemistry) PMID:22305526
- Satb2 (special AT-rich sequence binding protein 2): (TS27, knock-in reporter) PMID:23144223
- Sema6a (sema domain, transmembrane domain (TM), and cytoplasmic domain, (semaphorin) 6A): (TS25, knock-in reporter) PMID:19063725; (TS27, immunohistochemistry) PMID:19063725; 2 more
- Sox10 (SRY (sex determining region Y)-box 10): (TS22, knock-in reporter) PMID:28449850
- Plp1 (proteolipid protein (myelin) 1): (TS27, RNA in situ) PMID:7869079
- Dcc (DCC netrin 1 receptor): (TS27, immunohistochemistry) PMID:22305526

Further genes annotated to more specific terms (14):
Calb2, Calca, Cntn2, Cntn5, Efnb1, Efnb2, Epha7, Erbb2, Gap43, Map2, Neo1, Ptprd, Rgma, Rgmb

Identifier: EMAPA:36605
Parent terms: part of white matter
Child terms with annotated genes: corticospinal tract (9); fasciculus retroflexus (12); stria medullaris (4); cuneate fasciculus (1); gracile fasciculus (1); mammillothalamic tract of hypothalamus (1); medial lemniscus (1); principal mammillary tract (1); thalamocortical tract (4); brain fiber tract (3)
